Structure: AS5
Species: Caenorhabditis elegans
Database: WormBase anatomy annotations
Description: Ventral cord motor neuron, innervates dorsal muscles, no ventral counterpart
Identifier: WBbt:0003911
Parent terms: is a ventral cord neuron; is a AS neuron

Genes expressed here (13):
- ace-2 (Carboxylic ester hydrolase): WBPaper00049020
- cho-1 (High-affinity choline transporter 1): WBPaper00049020 | enriched, WBPaper00061651
- coq-8 (Atypical kinase coq-8, mitochondrial): WBPaper00027036
- lin-39 (Homeobox protein lin-39): WBPaper00059042; WBPaper00060123; WBPaper00062521 | enriched, WBPaper00061651; WBPaper00066550
- lin-41 (Protein lin-41): WBPaper00061922
- mab-5 (Homeobox protein mab-5): WBPaper00060123; WBPaper00062521
- nmgp-1 (Neuronal Membrane GlycoProtein): WBPaper00062210
- unc-17 (Vesicular acetylcholine transporter unc-17): WBPaper00049020 | enriched, WBPaper00061651
- unc-3 (Transcription factor unc-3): WBPaper00059042 | enriched, WBPaper00061651
- unc-53 (Adapter protein unc-53;Calponin-homology (CH) domain-containing protein): WBPaper00005353 | enriched, WBPaper00061651
- unc-55 (Nuclear hormone receptor unc-55): WBPaper00041941
- unc-62 (Homeobox protein unc-62): WBPaper00060123 | enriched, WBPaper00061651
- unc-8 (Degenerin unc-8): WBPaper00060815

Genes expressed here: WBPaper00060123 (20):
ceh-100 ceh-13 ceh-18 ceh-20 ceh-21 ceh-30 ceh-38 ceh-39 ceh-41 ceh-44 ceh-48 ceh-58 ceh-74 ceh-82 ceh-88 ceh-89 nsy-7 unc-4 zag-1 zfh-2

Genes expressed here: enriched, WBPaper00061651 (70):
acr-14, acr-2, acs-2, C08G9.1, C26D10.6, cle-1, cmd-1, cpna-5, eat-6, elt-1, exc-7, F13E9.11, F22F1.2, F28E10.1, F38B6.6, F46C5.2, F47D12.3, F57A8.1, frm-1, gpd-2, hecw-1, hil-2, his-24, his-62, K07C11.7,
K09E4.4, K09F6.10, K09F6.13, K09F6.9, lep-5, lfi-1, lin-42, lntl-1, lron-14, mab-9, madd-4, mig-1, ND6, nlp-21, nlp-9, nlr-1, npr-2, nssp-78, odr-2, oig-5, rab-3, rol-6, rrn-3.1, sax-7, sng-1,
snt-1, spc-1, sup-1, T10B5.4, tba-1, tbb-2, tpan-1, twk-13, twk-30, twk-43, twk-7, unc-44, unc-70, unc-77, unc-80, W05E10.5, Y53F4B.45, ZK742.6, ZK757.2, zyx-1

Genes expressed here: enriched, WBPaper00061651; WBPaper00066550 (10):
- zzz-1 (G-protein coupled receptors family 1 profile domain-containing protein)
- F43C9.2 (Calmodulin;EF-hand domain-containing protein)
- aqp-2 (Aquaporin-9)
- rplp-0 (Large ribosomal subunit protein uL10)
- C13A2.12 (Trichohyalin)
- unc-54 (Myosin-4)
- linc-25 (ncRNA)
- gbb-2 (Gamma-aminobutyric acid type B receptor subunit 2)
- tsp-7 (Tetraspanin)
- F53F8.6 (uncharacterized protein)

Genes expressed here: enriched, WBPaper00066550 (58):
- acc-1 (Acetylcholine-gated chloride channel subunit acc-1;Ligand-gated ion channel 50)
- acr-18 (AcetylCholine Receptor)
- arrd-22 (Arrestin C-terminal-like domain-containing protein)
- ben-1 (Tubulin beta chain)
- C09G1.4 (uncharacterized protein)
- ccb-2 (SH3 domain-containing protein)
- cutl-19 (Cuticlin-like protein 19)
- dbl-1 (Protein dbl-1)
- dct-1 (NIP3 homolog)
- dhs-17 (Retinol dehydrogenase 14)
- egl-23 (Potassium channel domain-containing protein)
- F08D12.12 (RING-type domain-containing protein)
- F08F3.1 (uncharacterized protein)
- F08G5.19 (ncRNA)
- F08G5.3 (BMERB domain-containing protein;Mnd1 domain-containing protein)
- F11D5.1 (PH domain-containing protein;uncharacterized protein)
- F35A5.8 (BAR domain-containing protein;SH3 domain-containing GRB2-like protein B1)
- F42C5.9 (PH domain-containing protein)
- F54E4.3 (DUF19 domain-containing protein)
- fmil-1 (GAIN-B domain-containing protein)
- gei-3 (HMG box domain-containing protein)
- glb-2 (GLOBIN domain-containing protein)
- glb-7 (Globin domain-containing protein)
- H14E04.2 (Winged helix-turn-helix domain-containing protein)
- hot-6 (Protein quiver)
- K03H6.5 (G-protein coupled receptors family 1 profile domain-containing protein)
- kcnl-2 (Calmodulin-binding domain-containing protein)
- linc-7 (ncRNA)
- M7.8 (aralkylamine N-acetyltransferase)
- mdt-26 (TFIIS N-terminal domain-containing protein)
- nosr-1 (BZIP domain-containing protein)
- nssp-16 (Neuropeptide-Like Protein)
- nssp-19 (Neuropeptide-Like Protein)
- pab-1 (Polyadenylate-binding protein)
- pha-1 (F-box domain-containing protein;FTH domain-containing protein)
- pmp-3 (ATP-binding cassette sub-family D member 4)
- pxn-1 (Peroxidasin homolog pxn-1)
- rfc-1 (Replication factor C subunit 1)
- rpl-13 (Large ribosomal subunit protein eL13)
- rpl-36A (Large ribosomal subunit protein eL42)
- rps-19 (Small ribosomal subunit protein eS19)
- rps-23 (Small ribosomal subunit protein uS12)
- soem-1 (Protein soem-1)
- T19C3.3 (uncharacterized protein)
- tsp-9 (Tetraspanin)
- twk-39 (Potassium channel domain-containing protein)
- twk-40 (Potassium channel domain-containing protein)
- twk-48 (Potassium channel domain-containing protein)
- unc-31 (Calcium-dependent secretion activator)
- unc-64 (Syntaxin-1A homolog)
- unc-68 (Ryanodine receptor)
- vha-13 (V-type proton ATPase catalytic subunit A)
- W10C4.1 (G-protein coupled receptors family 1 profile domain-containing protein)
- Y40C5A.4 (G-protein coupled receptors family 1 profile domain-containing protein;GP-PDE domain-containing protein)
- Y48A6C.4 (Pre-rRNA-processing protein Ipi1 N-terminal domain-containing protein)
- Y72A10A.1 (F-box domain-containing protein;F-box/FBD/LRR-repeat protein;FBD domain-containing protein)
- ZC155.2 (Histone H2A/H2B/H3 domain-containing protein)
- zig-8 (Zwei Ig domain protein zig-8)
